ZKSCAN5 (zinc finger with KRAB and SCAN domains 5)
Homo sapiens, ChEA3 tissue library, all tissues

Content: genes co-expressed with the factor in samples of this tissue

Co-expressed genes (299):
IL33R, RP11-20I20.1, CYSLTR2, IL24, APOLD1, UBE2L2, VMP1, CHSY3, INHBA, CCL26, NFE2L3P1, ADAMTS4, PRICKLE2, LMO7DN, GNRHR, CATSPERH, ZNF112, AKR1C5P, RLF, SEMA5A, SAT1, ZNF408, NSMAF, MIA3, LIMS4,
SEMA6D, PRSS55, LRRC34, NFE2L3, MACROD2, ZNF841, HMGN5, PCDHGA5, AC018804.6, TAF9, OR4F3, RGPD6, AVPR1B, FICD, LLNLF-187D8.1, HMGB1P21, RP1-276J11.2, SLC35A5, BRD8, SHH, FGF13, LEFTY1, RP11-286N22.8, INTS4, GRAMD4P3,
ZNG1A, EFCAB13, SLC10A7, KCNE4, CENPBD1P, AC063976.7, CEP97, WNT7B, UTS2B, RP11-339B9.1, EFCAB3, WDR3, RP11-631M21.7, MAB21L3, PALM2AKAP2, TMEM213, TLX3, PGM5P2, CTD-2369P2.10, KIAA1328, RP11-153M7.3, ZNF793, XRCC2, RP11-357G3.2, RB1,
SPATA6L, ZNF75D, SPP2, SBF2, CENPL, AGO3, CYLC2, FRG2, ABC7-42404400C24.1, DNAL1, ZNF101P2, THAP6, CDK14, OXSM, AL135791.1, RND3, CTD-2542C24.2, MMP16, MUM1, VN1R81P, PDP2, COL6A4P1, CCDC88A, FOXL2NB, ZDBF2,
ABCB9, MCF2L2, OTX1, AJUBA, RP11-340I6.6, DISP2, METTL2B, DYNAP, AC156455.2, ZSWIM7, PATE4, APC, UBXN2A, NPAS3, TEN1-CDK3, CUL3, ZDHHC15, SRSF10, INSL5, UBBP5, RP11-1348G14.1, HYKK, SLIT2, UFD1, TMEM266,
RO60, ABRAXAS1, ZNF605, RPAP2, SULT1C5P, CLUL1, ZNF90P1, RNF14, SEC22A, KCNG4, HMGB1P3, CEP83, SLC12A8, DPY19L4, ADAMTSL3, GRM6, NUDCD2, RP11-390M11.1, GTF2IP7, AC068724.1, CRISPLD2, FAM133B, PRDM5, GTF2F2P1, MVK,
SCAPER, GGNBP1, NLK, DPY19L2P2, RP11-307A17.2, C11orf91, RP11-294O2.1, AL645728.1, CHD7, STOX1, RIC8B, POU2F1, KIF6, ZNF433, PJA2, STT3A, CCDC150, MRPS27, ALG11, ESCO2, AP1S3, PDE6A, SENP1, RP11-768G7.1, IGHVII-20-3,
MAK, FRG1HP, TAMM41, ZNF442, KB-1396H2.2, RIF1, MYT1L, MRRF, CFAP92, SLC47A2, ZNF248, CFAP69, NUP37, AHCTF1, ZNF471, SMAD2, TMEM170A, ZNF714, ZNF516, AMD1P3, TMEM131, FAM221A, KCNV1, PKD1L2, GNRHR2,
MTPAP, ZNF286A, DLC1, MTRFR, ATP5PBP1, OR11A1, NLGN1, ELOVL6, CHD8, SLC38A11, SLC35E3, FER, SERINC3, RP11-128B16.5, RPP14, EPPIN, CTD-2583A14.1, HIP1, CCDC144A, STK33, RP11-169L17.3, NPIPP1, RARS2, RBM28, RP11-458D21.5,
DCP2, KIF15, ZNF551, RPS6KA5, ZNF670, IZUMO2, HOMER1, TEX9, CLIP1, NXNL2, GAN, SHC3, SRRD, PTBP2, KATNAL2, ZFHX4, CDH11, DPF2, MMS22L, SEC14L4, MTF2, FRMD5, AC138645.1, NR2C1, DET1,
DYDC1, SLC22A25, ZBTB8A, RP11-270M14.1, ERC1, SRSF6, ZNF264, CTC-455F18.3, CFAP221, UIMC1, RP11-611O2.3, UBE2Q2P2, RAD52, SNTG1, PRPF38AP2, FGD4, SOX6, USP42, AP002962.1, ZNF470, RP11-460G11.2, ZNF850, PEX1, YAE1, LHFPL5,
COA7, NKAIN3, HTR3B, HMGXB4, HTATSF1P2, PGM3, AC008565.1, ZSCAN20, AC093826.1, AC136612.1, TAF8, WTIP, ETNK1, PCNX4, HTN1, NOS2P3, TRIM72, POU5F2, DNM1P51, STK3, DNM1L, AC144568.4, WNK3, BBS4
